generation of catalytic spliceosome for second transesterification step
Xenopus laevis, Gene Ontology annotations

Conformational rearrangement of the spliceosomal complex containing the RNA products from the 1st step of splicing to form the catalytic site for the second step of splicing.

Identifier: GO:0000350
Synonyms: formation of catalytic spliceosome for second transesterification step
Parent terms: is a protein-RNA complex assembly; part of spliceosomal conformational changes to generate catalytic conformation
Aspect: biological process
Evidence codes: IEA electronic annotation

Genes annotated directly (1):
- isy1.L (ISY1 splicing factor homolog L homeolog): acts upstream of or within, IEA
